Disease: Dilation of lateral ventricles
Species: Homo sapiens
Database: DisGeNET, all sources
UMLS: C1856409
Class: Finding

Score 0.1 to 0.3 (23):
EZH2 FGFR2 GCDH GRN NFIX RPL5 SON SLC35A2 TNFRSF11A KIAA0586 ATP6AP2 TUBB3 COG5 PSAT1 CCDC174 NDUFB11 MAGEL2 KIDINS220 CSPP1 HS6ST2 TUBB2B DIPK1A D2HGDH
